# RP11-88H10.3

Organism: Homo sapiens
Source: miEAA, NPInter mature

microRNAs (1):
- hsa-miR-106a-3p
